Kinase: PAK3 (p21 (RAC1) activated kinase 3)
Species: Homo sapiens
Database: KEA3, GTEx.coexp library
Content: genes co-expressed with the kinase across GTEx samples

Co-expressed genes (300):
KIF3B, NAP1L5, GPRASP2, SCG5, ATP6V1A, SNPH, VWC2L, ACTR3B, PTPRN2, ATP9A, ARF3, LRRC7, ATP6V1C1, MYT1L, BEX3, NRSN2, NORAD, CDH8, ZDHHC22, NELL2, ANKRD34C-AS1, LYRM9, TMEM132D, PPFIA2, MAGEL2,
GNG4, MAPRE3, SLITRK1, ABAT, CEP15, SLC6A17, ENTREP2, TMEM179, RIMBP2, CCDC184, PACSIN1, BEX2, OCIAD1, UCHL1, SYT17, NSF, CSTPP1, ELFN2, ATAT1, INPP5F, GALNT11, BEX5, TMEM130, TUB, LRRTM4,
KIAA0319, BEX4, KIFAP3, NECAP1, GNG3, ERC2, SERPINI1, DOK6, MAPK10, SLC7A14, TMEM196, DACH2, CHRNB2, LINC02389, SULT4A1, ADGRA1, PNMA8B, STMN3, CELF4, CNTNAP5, ECE2, CALM3, C11orf87, FNDC9, MAP9,
SYT13, PGBD5, BSCL2, ATP6V1H, BRSK1, FGF13, APBA1, SYP, FBXO2, PLD3, CRMP1, BEX1, TMEM271, SHISA7, ZFR2, DNAJC6, PCSK1N, RFK, GPRASP3, CD200, CHST1, EPB41L1, MAGEH1, SORCS3, RUFY3,
PABPC1L2B, GRIA2, NIM1K, WDR17, ZSCAN1, TMEM59L, KIAA1549, PRKACB, ATL1, WDR7, TCEAL2, FRRS1L, RADX, MOAP1, GAD1, INA, GRM7, TAGLN3, MIAT, AK5, NRG3, P4HTM, NEXMIF, MAP2, LRRC4C,
MAGEF1, TSPYL4, GRIA3, PCDH8, ARHGDIG, KSR2, LY6H, CSMD3, HMGCLL1, SCAMP1, GABRB3, MAP6, SCOC, NRCAM, STOX2, USP11, DPF1, KCTD16, VSTM2A-OT1, PPP2R2B, PODXL2, LINC01122, RHBDD2, MLLT11, KCNC2,
CDIP1, SARAF, KIF1A, TERF2IP, BAIAP2-DT, NALF1, SCG2, NPM2, DNAL1, AGBL4, SAMD12, ABI2, MANEAL, NELL1, CNIH3, SLC2A13, CELF3, CALY, CHN1, ASTN1, PLPPR5, FAM169A, RTN3, LINC00269, NAPB,
SNTG1, CAMK2N2, IDS, REEP5, SMIM17, SLC9A6, LRRTM2, DCX, PLPPR4, TBC1D30, NCAM2, SLC25A14, CTXN2, TCEAL6, KCNIP4, NYAP1, EFNB3, MAP7D2, PCDH19, SGSM2, KCNQ3, SCG3, RAB39B, SMIM10L2A, PNMA8A,
VAMP2, TRO, TTC3, DLGAP2, SEPTIN3, NRSN1, PPP4R4, B4GAT1, MAGEE1, ARHGEF9, NDFIP1, PGM2L1, SVOP, VSTM5, UNC5D, RAB3A, C2orf80, SMIM10L2B, ELAVL4, SLITRK5, NAP1L3, SCN3A, FAIM2, GPR61, ACOT7,
KIF3C, TOMM20, GPR45, ABHD12, SEZ6L, ATP13A2, DLX1, CDH9, SCAMP5, TUBG2, GABRG2, YWHAH, EPHA5, TCEAL5, SLIT1, RAB6B, CHD5, RAB3C, UNC13A, PTPRN, PREPL, BRD3OS, FBXO16, PABPC1L2A, DLG2,
FAM120A2P, NOL4, VSTM2A, PRKAR1B, SYNJ1, TMEM17, CSRNP3, PTPRD-DT, MORN4, GRIN2B, TMEM9, CDK5R2, SEZ6L2, MEAF6, CNTNAP2, SHANK2, LRRTM3, GAP43, KIF3A, SLC22A17, DSCAM, JAKMIP1, DPP10, SYNGR3, RIMS4,
GLRB, GDAP1L1, CADPS, SLC25A22, PFN2, MAP1A, SYT5, FBXL2, SLC4A10, PNMA2, GDAP1, PNMA3, ZNF667, SCN3B, SPRYD3, CASD1, FAM81A, SYBU, CXXC4, FBLL1, AJAP1, KNCN, GABRA3, ATCAY, NAP1L2
